Gene set: PMC5400530 F1
Species: Homo sapiens
Database: Enrichr library PFOCR Pathways 2023
Study: PMC5400530
Set type: genes read from a pathway figure of a published paper
Resource: https://pfocr.wikipathways.org/

Genes (15):
ADIPOQ, APOA1, APOB, APOC1, APOE, APP, CETP, CRYL1, FOXO1, HFE, KHDRBS2, LPA, MTTP, PPARG, TGFB1
